Organism: Mus musculus (genes given as human orthologs)
Source: Harmonizome dataset MPO Gene-Phenotype Associations
Set type: phenotype
Association: gene-phenotype associations from phenotyping studies of knockout mice
Measurement: association by various assays depending on phenotype

Genes (15):
ANK1, EPB41, EXOC6, HAMP, HFE, HJV, IL10, IREB2, LTF, SLC40A1, SPTA1, TFR2, TFRC, TMPRSS6, TRIB1

Gene set: decreased spleen iron level
reduction in the amount of iron present in the spleen tissue (Mammalian Phenotype Ontology, MP_0008808)
Link: http://www.informatics.jax.org/searches/Phat.cgi?id=MP:0008808
